Compound: doxorubicin
Species: Homo sapiens
Database: DrugCentral

Targets (17):
- ABCB1 (ATP binding cassette subfamily B member 1): pIC50 4.01; transporter
- ABCC1 (ATP binding cassette subfamily C member 1 (ABCC1 blood group)): transporter
- ERBB2 (erb-b2 receptor tyrosine kinase 2): pIC50 5.605; kinase
- TOP1 (DNA topoisomerase I): pIC50 4.7; enzyme
- ABCG2 (ATP binding cassette subfamily G member 2 (JR blood group)): transporter
- CISD1 (CDGSH iron sulfur domain 1): pKi 5.46; unclassified
- CASP1 (caspase 1): pIC50 4.914; enzyme
- LCK (LCK proto-oncogene, Src family tyrosine kinase): pIC50 4.496; kinase
- TOP2B (DNA topoisomerase II beta): pIC50 5.46; enzyme
- ABCC6 (ATP binding cassette subfamily C member 6): transporter
- TERT (telomerase reverse transcriptase): pIC50 4.14; enzyme
- TOP2A (DNA topoisomerase II alpha): inhibitor; mechanism of action; pIC50 6; enzyme
- ABCC2 (ATP binding cassette subfamily C member 2): transporter
- MMP2 (matrix metallopeptidase 2): pIC50 5.96; enzyme
- AURKA (aurora kinase A): pIC50 7.4; kinase
- CHRM1 (cholinergic receptor muscarinic 1): pKi 5.433; gpcr
- FYN (FYN proto-oncogene, Src family tyrosine kinase): pIC50 5.288; kinase
